Organism: Danio rerio
Source: Alliance of Genome Resources disease annotations
Evidence codes: IEA electronic annotation

Associated genes (8):
- bglap (bone gamma-carboxyglutamate protein): marker via orthology, IEA based on BGLAP (Hsa)
- bglapl (bone gamma-carboxyglutamate (gla) protein, like): marker via orthology, IEA based on BGLAP (Hsa)
- bmp4 (bone morphogenetic protein 4): marker via orthology, IEA based on BMP4 (Hsa)
- ctnnb1 (catenin beta 1): marker via orthology, IEA based on CTNNB1 (Hsa)
- ctnnb2 (catenin, beta 2): marker via orthology, IEA based on CTNNB1 (Hsa)
- gnas (GNAS complex locus): implicated via orthology, IEA based on GNAS (Hsa)
- sparc (secreted protein, acidic, cysteine-rich (osteonectin)): marker via orthology, IEA based on SPARC (Hsa)
- spp1 (secreted phosphoprotein 1): marker via orthology, IEA based on SPP1 (Hsa)

Disease: progressive osseous heteroplasia
A syndrome characterized by infantile onset of dermal ossification followed by progressive bone formation in skeletal muscle and deep fascia that has material basis in heterozygous loss of function mutation in the Gs-alpha isoform of the GNAS gene on chromosome 20q13.32.
Identifier: DOID:0111535
Synonyms: cutaneous ossification; ectopic ossification familial type; familial ectopic ossification; osteodermia; osteoma cutis; osteosis cutis
Parent terms: is a autosomal dominant disease; is a syndrome; is a Metabolic Bone Diseases; is a Heterotopic Ossification; is a Genetic Skin Diseases
